Organism: Homo sapiens
Source: Enrichr library Rummagene signatures
Set type: gene sets mined from supplementary tables of open-access papers
Resource: https://rummagene.com/

Labelled up (13):
GNG4 SYNE3 PODXL STING1 CCDC32 ARHGAP26 PXK JCAD ATP11A MBOAT1 LRG1 C1QL1 ARHGEF15

Set: PMC4322992-oncotarget-05-12111-s004.xlsx-up DEGs-HGNC
Study: PMC4322992
